Organism: Xenopus laevis
Source: Gene Ontology annotations
Aspect: cellular component
Evidence codes: IEA electronic annotation

Genes annotated directly (1):
- dnaaf19.L: part of, IEA

GO term: outer dynein arm
Outer arm structure present on the outer doublet microtubules of ciliary and flagellar axonemes. Outer dynein arms contain 2-3 heavy chains, two or more intermediate chains and a cluster of 4-8 light chains. Inner and outer dynein arms have different functions in the generation of microtubule-based motility.
Identifier: GO:0036157
Synonyms: outer dynein arm complex
Parent terms: is a axonemal dynein complex
